# radioulnar synostosis

Organism: Homo sapiens
Source: Rat Genome Database disease ontology annotations
Evidence codes: IAGP association of genotype and phenotype

Genes annotated directly (9):
- CTNNB1 (catenin beta 1): IAGP from ClinVar PMID:25741868
- FLNA (filamin A): IAGP from ClinVar
- GRIN2A (glutamate ionotropic receptor NMDA type subunit 2A): IAGP from ClinVar
- HOXA11 (homeobox A11): IAGP PMID:11101832
- LRP4 (LDL receptor related protein 4): IAGP from ClinVar PMID:25741868
- MAP2K2 (mitogen-activated protein kinase kinase 2): IAGP from ClinVar PMID:17366577
- MECOM (MDS1 and EVI1 complex locus): IAGP from ClinVar; IAGP from ClinVar PMID:25741868
- PQBP1 (polyglutamine binding protein 1): IAGP from ClinVar PMID:21267006
- SMAD6 (SMAD family member 6): IAGP from ClinVar; IAGP from ClinVar PMID:21681813; IAGP from ClinVar PMID:25741868; 4 more | susceptibility, IAGP from OMIM

Further genes annotated to more specific terms (1):
- CAV1 (caveolin 1)

Identifier: DOID:9827
Parent terms: is a physical disorder; is a synostosis
Child terms with annotated genes: Radioulnar Synostosis with Amegakaryocytic Thrombocytopenia (3)
